MP:0003915 increased left ventricle weight
Mus musculus, Enrichr library MGI Mammalian Phenotype 2017

Set type: genes associated with a phenotype

Genes (17):
Ckm Cox7a1 Csrp3 Cyp2j5 Epo Gata5 Idua Mylk3 Ncor1 Ndufs6 Nedd4l Pla2g4a Smtn Thbs4 Timp4 Ttn Vdr
